negative regulation of nuclear-transcribed mRNA poly(A) tail shortening
Schizosaccharomyces pombe, Gene Ontology annotations

Any process that decreases the frequency, rate or extent of poly(A) tail shortening of a nuclear-transcribed mRNA. Poly(A) tail shortening is the decrease in length of the poly(A) tail of an mRNA from full length to an oligo(A) length.

Identifier: GO:0060212
Parent terms: is a regulation of nuclear-transcribed mRNA poly(A) tail shortening; is a negative regulation of nuclear-transcribed mRNA catabolic process, deadenylation-dependent decay
Regulates: negatively regulates nuclear-transcribed mRNA poly(A) tail shortening
Aspect: biological process
Evidence codes: EXP inferred from experiment; IMP mutant phenotype

Genes annotated directly (3):
- cid1 (terminal uridylyltransferase Cid1): involved in, IMP PMID:39333464
- ksg1 (serine/threonine protein kinase Ksg1): involved in, EXP PMID:41184513
- sck1 (serine/threonine protein kinase S6K family Sck1): involved in, EXP PMID:41184513
